# sialyltransferase activity

Organism: Xenopus tropicalis
Source: Gene Ontology annotations
Aspect: molecular function
Evidence codes: IBA biological aspect of ancestor; IEA electronic annotation

Catalysis of the transfer of sialic acid to an acceptor molecule, typically the terminal portions of the sialylated glycolipids (gangliosides) or to the N- or O-linked sugar chains of glycoproteins.

Genes annotated directly (2):
- st3gal3 (ST3 beta-galactoside alpha-2,3-sialyltransferase 3): enables, IEA; IBA
- st3gal6 (ST3 beta-galactoside alpha-2,3-sialyltransferase 6): enables, IEA; IBA

Genes annotated directly: enables, IEA (20):
abo2 st3gal1 st3gal2 st3gal4 st3gal5 st3gal8 st6gal1 st6gal2 st6galnac1 st6galnac2 st6galnac3 st6galnac4 st6galnac5 st6galnac6 st8sia1 st8sia2 st8sia3 st8sia4 st8sia5 st8sia6

Identifier: GO:0008373
Parent terms: is a glycosyltransferase activity
Child terms with annotated genes: alpha-N-acetylgalactosaminide alpha-2,6-sialyltransferase activity (7); alpha-N-acetylneuraminate alpha-2,8-sialyltransferase activity (6); beta-galactoside alpha-2,6-sialyltransferase activity (2); beta-galactoside (CMP) alpha-2,3-sialyltransferase activity (4); N-acetyllactosaminide alpha-2,3-sialyltransferase activity (2); beta-D-galactosyl-(1->3)-N-acetyl-beta-D-galactosaminide alpha-2,3- sialyltransferase activity (4); alpha-N-acetylneuraminyl-2,3-beta-galactosyl-1,3-N-acetyl-galactosaminide 6-alpha-sialyltransferase activity (2); lactosylceramide alpha-2,3-sialyltransferase activity (1)
